Organism: Homo sapiens
Source: Enrichr library Rummagene signatures
Set type: gene sets mined from supplementary tables of open-access papers
Resource: https://rummagene.com/

Labelled down (106):
SNW1 POU5F1 CUL4B EP300 OBSL1 HSP90AB1 SHMT2 UNK CDK2 NEDD8 CCDC8 CUL2 FLNA PRKN UBL4A ARRB2 BRCA1 UBC ELAVL1 CSNK2A1 EWSR1 APP HECW2 NTRK1 POT1
HSPE1 SRPK2 FBXO6 UCHL5 SRC TCTN3 PTN H2AX XPO1 PLXNC1 NANOGP1 CUL7 GRB2 TMEM17 BMI1 PCNA UBQLN4 AURKA AKT1 BAG3 IQCB1 XIAP ESR1 HDAC1 NXF1
MOV10 NPM1 TP53 HDAC5 SIRT7 PSMA3 CSNK2A3 ABCE1 RNF2 MCM2 EEF1A1 HSP90AB3P CUL5 KCNMA1 EED ITGA4 MSN CUL1 VHL CDC5L FBXW11 TAGLN2 SMURF1 FN1 KRAS
CTNNB1 RPA2 BIRC8 FUS HSPB1 CAND1 EEF1A1P5 YWHAQ ACTB TERF1 PTEN ATF2 NANOG MEOX2 SOD1 UBE2I COPS5 HNRNPU COMMD3-BMI1 SUZ12 SMAD4 RPA1 EGFR CUL3 PAN2
MDM2 NANOGP8 POU5F1B RPA3 VCAM1 HUWE1

Gene list: PMC7053507-Data Sheet 1.docx-4-Down-regulated Network
Study: PMC7053507
